microRNA set: TRA2B
Species: Homo sapiens
Database: miEAA, miRTarBase mature

microRNAs (74):
hsa-miR-5699-3p, hsa-miR-548t-3p, hsa-miR-548aq-5p, hsa-miR-559, hsa-miR-548ae-5p, hsa-miR-27b-5p, hsa-miR-362-3p, hsa-miR-196a-5p, hsa-miR-548ay-5p, hsa-miR-6818-3p, hsa-miR-548ar-5p, hsa-miR-539-5p, hsa-miR-493-5p, hsa-miR-6895-3p, hsa-miR-4282, hsa-miR-1-3p, hsa-miR-339-5p, hsa-miR-548h-5p, hsa-miR-3174, hsa-let-7c-3p, hsa-miR-122b-5p, hsa-miR-190a-5p, hsa-let-7g-3p, hsa-miR-3646, hsa-miR-548ak,
hsa-miR-378a-3p, hsa-miR-548aa, hsa-miR-497-3p, hsa-miR-921, hsa-miR-548ap-5p, hsa-miR-4684-5p, hsa-miR-548c-5p, hsa-miR-548b-5p, hsa-miR-590-3p, hsa-miR-548ad-5p, hsa-miR-548w, hsa-miR-6715b-3p, hsa-miR-548ab, hsa-miR-1252-3p, hsa-miR-548au-5p, hsa-miR-548d-3p, hsa-miR-548y, hsa-miR-548z, hsa-miR-145-3p, hsa-miR-548d-5p, hsa-let-7a-2-3p, hsa-miR-30c-5p, hsa-miR-548a-5p, hsa-miR-338-5p, hsa-miR-4670-3p,
hsa-miR-190b-5p, hsa-miR-548bb-3p, hsa-miR-548i, hsa-miR-548ac, hsa-miR-548as-5p, hsa-miR-329-3p, hsa-miR-4421, hsa-miR-548am-5p, hsa-miR-6732-3p, hsa-miR-548ap-3p, hsa-miR-3606-5p, hsa-miR-10b-5p, hsa-miR-548c-3p, hsa-miR-6715a-3p, hsa-miR-548n, hsa-miR-8485, hsa-miR-548o-5p, hsa-miR-3613-3p, hsa-miR-548h-3p, hsa-miR-593-3p, hsa-miR-548j-5p, hsa-miR-548bb-5p, hsa-miR-10a-5p, hsa-miR-17-5p
